Organism: Mus musculus
Source: DIANA-TarBase v9

Targets supported by HITS-CLIP (104):
- Actn4 (actinin alpha 4)
- Pcgf3 (polycomb group ring finger 3)
- Ehmt2 (euchromatic histone lysine N-methyltransferase 2)
- Supt20 (SPT20 SAGA complex component)
- Sipa1l3 (signal-induced proliferation-associated 1 like 3)
- Afg1l (AFG1 like ATPase)
- Mrpl3 (mitochondrial ribosomal protein L3)
- Smc1a (structural maintenance of chromosomes 1A)
- Map3k1 (mitogen-activated protein kinase kinase kinase 1)
- Stk11 (serine/threonine kinase 11)
- Vmp1 (vacuole membrane protein 1)
- Anxa2 (annexin A2)
- Fbxw2 (F-box and WD-40 domain protein 2)
- Gnl3l (guanine nucleotide binding protein nucleolar 3 like)
- Dhx9 (DExH-box helicase 9)
- Commd10 (COMM domain containing 10)
- Ubtf (upstream binding transcription factor, RNA polymerase I)
- Pkn2 (protein kinase N2)
- Elk4 (ETS transcription factor ELK4)
- Larp4b (La ribonucleoprotein 4B)
- Sin3a (SIN3 transcription regulator family member A)
- Smad5 (SMAD family member 5)
- Irf4 (interferon regulatory factor 4)
- Fam114a2 (family with sequence similarity 114, member A2)
- Usp24 (ubiquitin specific peptidase 24)
- Plec (plectin)
- Fbxo11 (F-box protein 11)
- Klhl18 (kelch-like 18)
- Etv6 (ets variant 6)
- Wnt4 (WNT family member 4)
- Ssr1 (signal sequence receptor, alpha)
- Atp8b1 (ATPase, class I, type 8B, member 1)
- Osbpl2 (oxysterol binding protein-like 2)
- Rrbp1 (ribosome binding protein 1)
- Tbl1xr1 (Tbl1x/y related 1)
- Plod2 (procollagen lysine, 2-oxoglutarate 5-dioxygenase 2)
- Fxyd5 (FXYD domain-containing ion transport regulator 5)
- Rapgef6 (Rap guanine nucleotide exchange factor (GEF) 6)
- Lrrc41 (leucine rich repeat containing 41)
- Cltb (clathrin light chain B)
- Hk1 (hexokinase 1)
- Dot1l (DOT1 like histone lysine methyltransferase)
- Arid4b (AT-rich interaction domain 4B)
- Rps9 (ribosomal protein S9)
- Cdc34 (cell division cycle 34)
- Tshz1 (teashirt zinc finger family member 1)
- Ifngr2 (interferon gamma receptor 2)
- Hk2 (hexokinase 2)
- Atp5f1d (ATP synthase F1 subunit delta)
- Mpzl2 (myelin protein zero-like 2)
- Thbs1 (thrombospondin 1)
- Gigyf1 (GRB10 interacting GYF protein 1)
- Pfkp (phosphofructokinase, platelet)
- Capza2 (capping actin protein of muscle Z-line subunit alpha 2)
- Avl9 (AVL9 cell migration associated)
- Itga4 (integrin alpha 4)
- Tfrc (transferrin receptor)
- Gtf2e1 (general transcription factor II E, polypeptide 1 (alpha subunit))
- Stk39 (serine/threonine kinase 39)
- Tnfrsf23 (tumor necrosis factor receptor superfamily, member 23)
- Nhp2 (NHP2 ribonucleoprotein)
- Gata3 (GATA binding protein 3)
- B4galt1 (UDP-Gal:betaGlcNAc beta 1,4- galactosyltransferase, polypeptide 1)
- Hip1r (huntingtin interacting protein 1 related)
- Dusp5 (dual specificity phosphatase 5)
- Arhgef3 (Rho guanine nucleotide exchange factor 3)
- Cacul1 (CDK2 associated, cullin domain 1)
- Mdh1 (malate dehydrogenase 1, NAD (soluble))
- Nup160 (nucleoporin 160)
- Bcl11b (B cell leukemia/lymphoma 11B)
- Ube3a (ubiquitin protein ligase E3A)
- Baz1a (bromodomain adjacent to zinc finger domain 1A)
- Piezo1 (piezo-type mechanosensitive ion channel component 1)
- Inhba (inhibin beta-A)
- Ptpn21 (protein tyrosine phosphatase, non-receptor type 21)
- Net1 (neuroepithelial cell transforming gene 1)
- Atxn7l1 (ataxin 7-like 1)
- Man1b1 (mannosidase, alpha, class 1B, member 1)
- Spart (spartin)
- Krt16 (keratin 16)
- Ado (2-aminoethanethiol dioxygenase)
- Gvin1 (GTPase, very large interferon inducible 1)
- Sult4a1 (sulfotransferase family 4A, member 1)
- Adrb2 (adrenergic receptor, beta 2)
- Myo5a (myosin VA)
- Tln1 (talin 1)
- Cbfb (core binding factor beta)
- Usp28 (ubiquitin specific peptidase 28)
- Calr (calreticulin)
- Hspa9 (heat shock protein family A (Hsp70) member 9)
- Ski (ski proto-oncogene)
- Papolg (poly(A) polymerase gamma)
- Rock1 (Rho-associated coiled-coil containing protein kinase 1)
- Man1a2 (mannosidase, alpha, class 1A, member 2)
- Sash1 (SAM and SH3 domain containing 1)
- Itgal (integrin alpha L)
- Eif4g3 (eukaryotic translation initiation factor 4 gamma, 3)
- Rassf5 (Ras association (RalGDS/AF-6) domain family member 5)
- Rhot1 (ras homolog family member T1)
- Fnip1 (folliculin interacting protein 1)
- Irgm2 (immunity-related GTPase family M member 2)
- Icmt (isoprenylcysteine carboxyl methyltransferase)
- Mcfd2 (multiple coagulation factor deficiency 2)
- Lnpep (leucyl/cystinyl aminopeptidase)

microRNA: mmu-miR-135b-3p
